Organism: Homo sapiens
Source: Probes & Drugs

Targets (32):
- OPRK1 (opioid receptor kappa 1): biochemical pActivity 5.75
- KCNH2 (potassium voltage-gated channel subfamily H member 2): biochemical pActivity 5.82
- DRD3 (dopamine receptor D3): biochemical pActivity 4.62
- DRD2 (dopamine receptor D2): biochemical pActivity 4.92
- OPRD1 (opioid receptor delta 1): biochemical pActivity 5.5
- ATG4B (autophagy related 4B cysteine peptidase): biochemical pActivity 5.75
- ATG4A (autophagy related 4A cysteine peptidase): biochemical pActivity 5.89
- CYP51A1 (cytochrome P450 family 51 subfamily A member 1): inhibitor
- PGR (progesterone receptor): biochemical pActivity 4.99
- TBXA2R (thromboxane A2 receptor): biochemical pActivity 4.55
- SLC6A2 (solute carrier family 6 member 2): biochemical pActivity 4.68
- GHSR (growth hormone secretagogue receptor): biochemical pActivity 5.07
- AR (androgen receptor): biochemical pActivity 5.56
- SLC6A4 (solute carrier family 6 member 4): biochemical pActivity 6.01
- ADRB2 (adrenoceptor beta 2): biochemical pActivity 4.97
- ADRA1A (adrenoceptor alpha 1A): biochemical pActivity 4.87; cellular pActivity 5.5
- ADRA2C (adrenoceptor alpha 2C): biochemical pActivity 5.19
- NR1I2 (nuclear receptor subfamily 1 group I member 2): biochemical pActivity 5.6
- ADRB1 (adrenoceptor beta 1): biochemical pActivity 4.61
- NR3C1 (nuclear receptor subfamily 3 group C member 1): biochemical pActivity 4.75
- CHRM3 (cholinergic receptor muscarinic 3): biochemical pActivity 4.58
- CYP17A1 (cytochrome P450 family 17 subfamily A member 1): biochemical pActivity 6.3
- PTGS1 (prostaglandin-endoperoxide synthase 1): biochemical pActivity 4.88
- CYP8B1 (cytochrome P450 family 8 subfamily B member 1): inhibitor; biochemical pActivity 6.04
- RORC (RAR related orphan receptor C): biochemical pActivity 4.85
- ERG11: antagonist
- PDE4D (phosphodiesterase 4D): biochemical pActivity 5.06
- ADORA3 (adenosine A3 receptor): biochemical pActivity 5.19
- CACNA1C (calcium voltage-gated channel subunit alpha1 C): biochemical pActivity 4.64
- HTR2A (5-hydroxytryptamine receptor 2A): cellular pActivity 4.72
- SLC6A3 (solute carrier family 6 member 3): biochemical pActivity 4.98
- PDE3A (phosphodiesterase 3A): biochemical pActivity 4.77

Compound: TIOCONAZOLE
